Disease: bile acid malabsorption, primary, 2
Species: Homo sapiens
Database: GenCC gene-disease validity submissions
Identifier: MONDO:0859180

Genes (1):
- SLC51B (SLC51 subunit beta): limited (unknown, Labcorp Genetics (formerly Invitae)) PMID:28898457; limited (autosomal recessive, PanelApp Australia) PMID:28898457
